B-type glycerophospholipase activity
Rattus norvegicus, Gene Ontology annotations

A glycerophospholipase activity that cleaves both fatty acisd attached to the sn-1 and the sn-2 position of the glycerol group of a glycerophospholipid. Substrates include phosphatidylcholine and phosphatidylethanolamine.

Identifier: GO:0102545
Synonyms: B-type phospholipase activity; phosphatidyl phospholipase B activity; phospholipase B activity
Parent terms: is a glycerophospholipase activity; is a carboxylic ester hydrolase activity
Aspect: molecular function
Evidence codes: ISO sequence orthology

Genes annotated directly (1):
- Pnpla6 (patatin like domain 6, lysophospholipase): enables, ISO
